Organism: Escherichia coli K-12
Source: Gene Ontology annotations
Aspect: molecular function
Evidence codes: IDA direct assay

Genes annotated directly (1):
- waaQ: enables, IDA PMID:25957775

GO term: lipopolysaccharide core heptosyltransferase activity
Catalysis of the reaction: glucosyl-heptosyl2-KDO2-lipid A-phosphate + ADP-L-glycero-beta-D-manno-heptose = glucosyl-heptosyl3-KDO2-lipid A-phosphate + ADP + H+.
Identifier: GO:0071967
Synonyms: LPS core heptosyltransferase activity
Parent terms: is a lipopolysaccharide heptosyltransferase activity
